# ELK4 (ETS transcription factor ELK4)

Organism: Homo sapiens
Source: ChEA3 tissue library, breast
Content: genes co-expressed with the factor in samples of this tissue

Co-expressed genes (300):
BIRC6, ZBED6, ZC3H11A, ALMS1, CEP192, MGA, PHC3, USP34, RBM12B, HELZ, PRR14L, SMG1, NSD1, ASH1L, CEP350, ZBTB37, ERCC6L2, MDN1, ATXN7, MDM4, NR2C2, MED13, RNF169, INO80D, DICER1,
ZNF460, USF3, THADA, ARID2, ATAD2B, NOTCH2NLA, MAP3K2, BRCA2, MCM9, ZNF510, RIF1, ZBTB24, CLOCK, XPO4, ZNF507, SCAF8, CREB1, TET2, SPICE1, HAPSTR1, LATS1, SMG1P3, STX17, TASOR2, ZNF33A,
PTBP3, AC092881.1, CBX5, HELLS, SP3, DDX6, SP1, PSMD10P1, DMXL2, UBN2, TAS2R64P, RO60, LRRC58, REV3L, RANBP17, DGKH, ATR, AGO2, SNX27, WDFY3, ZFP62, PPP6R3, HERC1, SMG1P1, LARP4B,
ZNF451, RLIM, PPP1R15B, OTULIN, ZDHHC20, VPS13A, ZMYM2, SETX, ATG2B, MIB1, NUCKS1, BRWD1, USP37, HIPK1, NHLRC2, SLF2, SIX4, FCF1P5, PDS5A, RBAK, GEN1, BRIP1, INVS, SBNO1, USP6NL,
ZNF148, UBE4A, CHD6, CPSF6, PHF3, VPS13B, TTF2, PHLPP2, RPS6KB1, ZZZ3, BCLAF1, SENP6, CCNT1, RP11-575G13.2, KDM5B, AP1G1, SIKE1, TAS2R13, NCOA3, RP11-39E3.5, ZDHHC21, UBR5, TLK2, RP11-274B21.1, RBM15,
STYX, HECTD1, GDAP2, NRAS, SLC2A3P4, SMCHD1, GAN, ZNF518A, PFN1P2, RALGAPA1, RANBP2, ASXL2, DYRK2, MTX3, SOCS4, TMED8, INTS2, SLC25A24, TULP4, APPBP2, SOS1, TRPM7, ZNF254, PTPN4, DMXL1,
ZNF407, ANKRD61, ZNF484, MTRNR2L12, TRIP12, FNIP1, POLQ, CHD8, EPS15, NAA25, HEATR6, SYNE2, STAG1, ZBTB41, RC3H2, PTAR1, RP11-553D4.2, ICE1, MTRNR2L8, MPHOSPH9, EDDM3CP, CCNT2, FAM106DP, SMG1P4, KMT2A,
DNAJC13, SETDB1, BTAF1, MATR3, B3GALT2, AKAP11, XRN1, ZNF286A, VPS13D, ZNF217, POMK, ZNF33B, CAND1, TBC1D5, NBPF1, USP45, RP11-506H20.2, ARHGAP12, RICTOR, DYRK1A, NBPF10, TRIM37, PIK3C2A, ARL5B, ZNF623,
CCSER1, MTND4P15, TRRAP, GAPVD1, PANK3, INTS6, TAOK1, RP11-3K24.3, CCDC14, INPP4B, ATF7IP, CRYZP1, POGZ, RP11-15E18.5, BNIP3P40, TAF1, RP5-1073F15.1, NBN, NBPF19, SPOPL, RP5-1049G16.4, UBR3, VMP1, BTBD7, ARPP19,
NFAT5, ZNF252P, CCDC117, ZDHHC23, PEX13, APC, SCAF11, ZNF736, RP11-1023L17.1, ZFX, USP32, MAP4K3, KLHL11, TOGARAM1, TOR1AIP2, TOP2B, EIF2AK2, USP15, FANCM, TRAPPC10, FRYL, TET3, NIN, RP11-397P13.7, RNF115,
GRHL2, RP11-473O4.1, TICRR, CSDE1, ZNF708, RAB22A, ZMYND11, ATXN1, HIVEP1, ARNT, PAPOLA, RP1-37M3.8, SIN3A, MON2, TUBD1, TEX10, TAS2R19, RP11-95J11.1, PIKFYVE, BAGE2, STRN, ANKRD18EP, PRKDC, DOP1A, ZNF12,
STARD7, FANCD2, CMTR2, RP11-72B4.2, RP11-56B16.1, VCPIP1, TOPBP1, TAS2R18P, NDUFA3P2, PATJ, SF3B3, DPY19L4, ANAPC1, GPSM2, QSER1, NCOA2, SENP1, MKLN1, TCF20, DOCK1, MTMR4, NDUFB8P2, TAS2R31, PPM1D, CCDC83
